Organism: Drosophila melanogaster
Source: FlyEnrichr library GO Biological Process GeneRIF
Set type: genes linked to the term through PubMed papers that mention both

Genes (12):
AdamTS-A, aPKC, asp, baz, ds, kug, par-1, Rab10, Rab35, Rho1, sktl, sqh

Gene list: morphogenesis of a polarized epithelium (GO:0001738)
